Organism: Danio rerio
Source: Alliance of Genome Resources disease annotations
Evidence codes: IEA electronic annotation

Associated genes (1):
- ikbkg (inhibitor of nuclear factor kappa B kinase regulatory subunit gamma): implicated via orthology, IEA based on IKBKG (Hsa)

Disease: ectodermal dysplasia and immunodeficiency 1
An ectodermal dysplasia and immunodeficiency that is characterized by onset of recurrent severe infections due to immunodeficiency in early infancy or in the first years of life and that has material basis in hemizygous mutation in the IKK-gamma gene (IKBKG) on chromosome Xq28.
Identifier: DOID:0081078
Synonyms: anhidrotic ectodermal dysplasia with immunodeficiency, osteopetrosis, and lymphedema; EDAID1; OLEDAID; XHM-ED; X-linked hyper-IgM immunodeficiency with hypohidrotic ectodermal dysplasia
Parent terms: is a CD40 ligand deficiency; is a ectodermal dysplasia and immune deficiency; is a osteopetrosis; is a lymphedema
